Relations of Homo sapiens UGDH in curated interaction databases, through Pathway Commons

UGDH interacts with AK5 (IntAct/BioGRID) [PMID 16169070]; ARL10 (BioGRID) [PMID 35844135]; ATG7 (BioGRID) [PMID 22863883]; ATP1A1 (BioGRID) [PMID 35681168]; BAG3 (BioGRID) [PMID 23824909]; BAG5 (BioGRID) [PMID 32850835]; BOP1 (BioGRID) [PMID 22863883]; CCNF (BioGRID) [PMID 36114006]; CDC42 (BioGRID) [PMID 31478661]; CELF1 (BioGRID) [PMID 35831314]; CFTR (IntAct/BioGRID) [PMID 26618866, 36012204]; CIAO1 (BioGRID) [PMID 23891004]; CTTN (BioGRID) [PMID 22863883]; CUL4A (BioGRID) [PMID 30945288]; DECR1 (BioGRID) [PMID 35831314]; DKKL1 (IntAct/BioGRID) [PMID 28514442]; DUSP6 (BioGRID) [PMID 28675297]; EFNA4 (BioGRID) [PMID 33961781]; EGLN3 (BioGRID) [PMID 26972000]; ELAVL1 (BioGRID) [PMID 19322201]; ESR2 (BioGRID) [PMID 29509190]; EZH2 (BioGRID) [PMID 36517590]; FAM174A (IntAct/BioGRID) [PMID 28514442, 33961781]; FAS (IntAct/BioGRID) [PMID 26186194, 28514442, 33961781]; FGF11 (BioGRID) [PMID 28027390].
UGDH interacts with GARS1 (BioGRID) [PMID 22863883]; GGH (IntAct/BioGRID) [PMID 26186194, 28514442, 33961781]; GNB2 (BioGRID) [PMID 37689310]; GORASP2 (BioGRID) [PMID 22863883]; GRB2 (IntAct) [PMID 12577067]; GSK3B (BioGRID) [PMID 30711629]; GTF2A1 (BioGRID) [PMID 22863883]; HDAC4 (BioGRID) [PMID 27684187]; HDLBP (BioGRID) [PMID 36244648]; HERC5 (BioGRID) [PMID 34147029]; HNF4A (BIND) [PMID 14988562]; HSPB1 (BioGRID) [PMID 26344197]; IL25 (BioGRID) [PMID 33961781]; IMPA1 (BioGRID) [PMID 26344197]; INPPL1 (BioGRID) [PMID 35271311]; ISG15 (BioGRID) [PMID 33024031]; ITGB1BP2 (IntAct/BioGRID) [PMID 23414517]; LAMP3 (IntAct/BioGRID) [PMID 28514442, 33961781]; LAP3 (BioGRID) [PMID 35831314]; LCN6 (BioGRID) [PMID 33961781]; LINC00632 (BioGRID) [PMID 36527092]; LRRK2 (IntAct) [PMID 31046837]; MAT2A (BioGRID) [PMID 22863883]; MAT2B (BioGRID) [PMID 22863883]; MAX (BIND) [PMID 12808131].
UGDH interacts with ME1 (BioGRID) [PMID 22863883]; MYC (BioGRID) [PMID 29467282]; NAAA (IntAct/BioGRID) [PMID 26186194, 28514442, 33961781]; NTRK1 (BioGRID) [PMID 25921289]; NUDT9 (BioGRID) [PMID 35831314]; OPTN (BioGRID) [PMID 31723608]; OTULIN (BioGRID) [PMID 36398858]; PDIA6 (BioGRID) [PMID 22863883]; PIN4 (BioGRID) [PMID 35831314]; PLD6 (BioGRID) [PMID 35007762]; PLEKHA4 (BioGRID) [PMID 31091453]; POC5 (IntAct) [PMID 35709258]; PRKACA (BioGRID) [PMID 22863883]; PRKN (BioGRID) [PMID 35256949, 35509820]; RAD51 (IntAct/BioGRID) [PMID 21988832]; RAF1 (BioGRID) [PMID 36244648]; RBM8A (BioGRID) [PMID 35271311]; RIGI (BioGRID) [PMID 32513696]; RMC1 (IntAct/BioGRID) [PMID 33144569]; RNASEH2A (BioGRID) [PMID 22863883]; RNF7 (BioGRID) [PMID 33961781]; RPUSD2 (BioGRID) [PMID 22863883]; SIRT1 (BioGRID) [PMID 19343720]; SIRT3 (IntAct/BioGRID) [PMID 19343720]; SNCA (BioGRID) [PMID 36634849].
UGDH interacts with SNX1 (BioGRID) [PMID 22863883]; STAU1 (BioGRID) [PMID 36232890]; TAGLN (IntAct) [PMID 32774160]; TERF2 (BioGRID) [PMID 20811636]; TGOLN2 (BioGRID) [PMID 26186194]; TKT (BioGRID) [PMID 22939629]; TMEM9 (BioGRID) [PMID 33961781]; TMPO (BioGRID) [PMID 28902428]; TNF (BioGRID) [PMID 27545878]; TNPO1 (BioGRID) [PMID 35271311]; TRAPPC4 (BioGRID) [PMID 26344197]; TRIM25 (BioGRID) [PMID 29117863]; TRIM37 (BioGRID) [PMID 33194618]; TRIM67 (BioGRID) [PMID 36215168]; UBE2V1 (BioGRID) [PMID 22939629]; UGT1A1 (BioGRID) [PMID 21988832]; VCP (BioGRID) [PMID 35562734]; WDR5 (BioGRID) [PMID 33022573]; XPO5 (BioGRID) [PMID 22863883]; ZBTB18 (HPRD) [PMID 16169070]; ZRANB1 (BioGRID) [PMID 35944360].